# GOBP_MACROPHAGE_ACTIVATION

Organism: Homo sapiens
Source: MSigDB 2026.2.Hs, GO biological process

macrophage activation

Members (103):
- SPACA3 (sperm acrosome associated 3)
- TTBK1 (tau tubulin kinase 1)
- NR1D1 (nuclear receptor subfamily 1 group D member 1)
- AIF1 (allograft inflammatory factor 1)
- STAP1 (signal transducing adaptor family member 1)
- IFNGR2 (interferon gamma receptor 2)
- FCGR2B (Fc gamma receptor IIb)
- DYSF (dysferlin)
- AZU1 (azurocidin 1)
- JUND (JunD proto-oncogene, AP-1 transcription factor subunit)
- TREM2 (triggering receptor expressed on myeloid cells 2)
- WNK4 (WNK lysine deficient protein kinase 4)
- TYROBP (transmembrane immune signaling adaptor TYROBP)
- MIR142 (microRNA 142)
- LBP (lipopolysaccharide binding protein)
- TMEM106A (transmembrane protein 106A)
- PLA2G10 (phospholipase A2 group X)
- PTPRC (protein tyrosine phosphatase receptor type C)
- GRN (granulin precursor)
- MIF (macrophage migration inhibitory factor)
- ZC3H12A (zinc finger CCCH-type containing 12A)
- PLCG2 (phospholipase C gamma 2)
- CRTC3 (CREB regulated transcription coactivator 3)
- MFHAS1 (multifunctional ROCO family signaling regulator 1)
- IFI35 (interferon induced protein 35)
- TNF (tumor necrosis factor)
- EDN2 (endothelin 2)
- IL33 (interleukin 33)
- LRRK2 (leucine rich repeat kinase 2)
- IL6 (interleukin 6)
- SYT11 (synaptotagmin 11)
- VSIG4 (V-set and immunoglobulin domain containing 4)
- AGER (advanced glycosylation end-product specific receptor)
- MYO18A (myosin XVIIIA)
- TLR6 (toll like receptor 6)
- TNIP2 (TNFAIP3 interacting protein 2)
- CEBPA (CCAAT enhancer binding protein alpha)
- TLR9 (toll like receptor 9)
- TAFA3 (TAFA chemokine like family member 3)
- HAVCR2 (hepatitis A virus cellular receptor 2)
- WNT5A (Wnt family member 5A)
- KARS1 (lysyl-tRNA synthetase 1)
- CD93 (CD93 molecule)
- APP (amyloid beta precursor protein)
- TLR4 (toll like receptor 4)
- SBNO2 (strawberry notch homolog 2)
- CX3CR1 (C-X3-C motif chemokine receptor 1)
- SNCA (synuclein alpha)
- CST7 (cystatin F)
- CCL3 (C-C motif chemokine ligand 3)
- MAPT (microtubule associated protein tau)
- IFNGR1 (interferon gamma receptor 1)
- CLU (clusterin)
- IGHE (immunoglobulin heavy constant epsilon)
- IL13 (interleukin 13)
- CD200 (CD200 molecule)
- IL33R (interleukin 33 receptor)
- HMGB1 (high mobility group box 1)
- IFNG (interferon gamma)
- HSPD1 (heat shock protein family D (Hsp60) member 1)
- STK39 (serine/threonine kinase 39)
- C1QA (complement C1q A chain)
- ITGAM (integrin subunit alpha M)
- TLR1 (toll like receptor 1)
- LRFN5 (leucine rich repeat and fibronectin type III domain containing 5)
- NR1H3 (nuclear receptor subfamily 1 group H member 3)
- BPI (bactericidal permeability increasing protein)
- FPR2 (formyl peptide receptor 2)
- IL4R (interleukin 4 receptor)
- SLC7A2 (solute carrier family 7 member 2)
- NMI (N-myc and STAT interactor)
- IL1B (interleukin 1 beta)
- SYK (spleen associated tyrosine kinase)
- SPHK1 (sphingosine kinase 1)
- ITGB2 (integrin subunit beta 2)
- FAM76B (family with sequence similarity 76 member B)
- C5AR1 (complement C5a receptor 1)
- IL1RAP (interleukin 1 receptor accessory protein)
- LDLR (low density lipoprotein receptor)
- PJA2 (praja ring finger ubiquitin ligase 2)
- MIR145 (microRNA 145)
- IRGM (immunity related GTPase M)
- FCER2 (Fc epsilon receptor II)
- IL10RA (interleukin 10 receptor subunit alpha)
- IL1R1 (interleukin 1 receptor type 1)
- CALHM2 (calcium homeostasis modulator family member 2)
- MCUB (mitochondrial calcium uniporter dominant negative subunit beta)
- MIR181C (microRNA 181c)
- FCGR3A (Fc gamma receptor IIIa)
- IL31RA (interleukin 31 receptor A)
- JAK2 (Janus kinase 2)
- CD74 (CD74 molecule)
- SHPK (sedoheptulokinase)
- MMP8 (matrix metallopeptidase 8)
- GPR137B (G protein-coupled receptor 137B)
- IL10 (interleukin 10)
- THBS1 (thrombospondin 1)
- CX3CL1 (C-X3-C motif chemokine ligand 1)
- IL4 (interleukin 4)
- MIR130A (microRNA 130a)
- PLA2G4A (phospholipase A2 group IVA)
- SLC11A1 (solute carrier family 11 member 1)
- FOXP1 (forkhead box P1)

Exact source: GO:0042116
